Gene list: dna helicase complex
Species: Homo sapiens
Database: Harmonizome dataset GO Cellular Component Annotations 2015
Description: A protein complex that possesses DNA helicase activity. (Gene Ontology, GO_0033202)
Link: http://amigo.geneontology.org/amigo/term/GO:0033202
Set type: cellular component

Genes (14):
INO80E, ACTL6A, YY1, RUVBL2, INO80C, NFRKB, MCRS1, RUVBL1, INO80, ACTR5, INO80B, TFPT, ACTR8, UCHL5
